# KLF16 (KLF transcription factor 16)

Organism: Homo sapiens
Source: DoRothEA, low-confidence levels D and E
Confidence scale: A (highest, curated) to E (lowest, predicted from motifs or co-expression)

Confidence E, negative mode of regulation (1):
CDKN1A

Confidence E, positive mode of regulation (798):
H2BC5, CAPN15, SNAI1, ADAMTS10, BACE2, MRPS12, DTNB, TMX4, PKP3, TNFRSF10A, IPPK, SPHK1, PPRC1, UQCC4, KCNIP2, PTOV1, FAM167A, C21orf58, SPRYD7, SH2B2, SEC61A1, ELK1, UNKL, RAB40C, ALAD,
ZNF687, HSPBP1, STK35, TIMP1, ACP1, AZIN1, RANGAP1, NAB2, ERGIC3, HELZ2, RASSF7, RIN3, TTC16, MAFK, CTF1, UTP3, PPP1R9B, ATP6V0B, DNAJC1, GADD45GIP1, B3GALT6, CDC42EP5, RRP12, IER3, MBOAT7,
OTOP1, FRMD8, HCN2, KLHL25, LIN52, GOLGA8J, MNT, PRXL2B, CTDSP2, AFG3L2, CCDC167, HMGA1, NICOL1, ASF1A, GDF6, ORAI2, NR1H2, TTYH3, GAS2L1, CCDC136, RPS6KA1, LSM7, GNB2, TMED9, SSBP4,
TSSC4, B3GNT5, MIIP, NIBAN2, P2RY2, NKX2-3, PRKAR1B, ADPRS, PLK3, MAP3K10, CSNK1D, TP53RK, SLC12A7, DMRTC1, PLAGL2, TEX30, NACC1, MIEN1, TRIM28, SIRAL2, MLF2, GTPBP6, SESN1, EIF4A3, SLC35A2,
COLGALT1, ASXL2, RBM34, ORAI1, BAX, ISG20L2, MEGF6, DNAJC5, GPRIN1, NRARP, FBXW8, PHLDA2, EEIG1, KDM6B, RARA, GPC2, SBNO2, BET1L, DDA1, DDX39A, GOLGA8B, BZW2, RHBDF2, CLN5, ATP6V0D1,
METRNL, CHPF2, GSK3A, LIMK1, TBC1D2, DEDD2, MMUT, RASIP1, ZNF784, CILP2, PFN1, ST6GALNAC4, ATOSA, MIDN, RAB8A, UBE2M, PQBP1, PARP3, EIF3J, HTT, TNFRSF1A, CLIC4, ZNF408, YRDC, BCKDHB,
ZNF598, IDH3A, SLC25A44, SIRT3, CEP63, PER1, CA5B, TESK1, UBTD1, MAP3K11, PASD1, NR2F6, WASL, CHRNB1, GCH1, USP20, ZNF275, FBXO31, PPP1R18, RELT, NXN, DHX37, TMEM102, WASF3, NCS1,
FLAD1, DPH2, MTMR12, DGKZ, TRAF4, TMED1, PLXNA1, ATXN7L3, CLPP, SH3BP1, ABCF1, CXCL16, EFNA4, TNIP2, TLE3, NUDT1, BNIP2, LMNA, NDUFAF8, GMIP, PHRF1, MRPL17, TMSB10, ARHGAP26, GTF2A1L,
SOX15, CENPB, PAPOLG, PSD4, CBLN1, SPATA13, AXIN1, CKS1B, RBCK1, KLHDC2, TMEM11, AP5B1, ARPC1B, ELL, MRPL12, SAP130, ASCC2, DBN1, BCAR1, NXT1, VAC14, FAM9C, PUS1, TCF3, TRAPPC14,
EPN1, DHRS13, ZDHHC18, JARID2, BAHD1, CASC3, PNRC1, MIB2, ANKRD12, SLC16A10, KIAA1143, MARK2, RAB11FIP3, MRM2, SLC20A1, MIEF2, ZNF335, SLC25A39, MKLN1, ZBTB7B, DMRTC1B, ZBED4, TCFL5, GRK2, NIP7,
UBE2J2, CD2BP2, PEDS1, SERPINH1, HEXIM1, PDF, ATAD3A, RUNX1, COPG2, SLC7A5, IRF7, TP53BP1, NOP10, FCHO1, ZNF672, IRF6, GNA15, TNFRSF10D, PIM3, PCNT, TLCD3A, LETM1, LRATD2, PFDN2, PPP1CA,
SIGIRR, YKT6, ADRM1, RNF24, SH3YL1, SERTAD1, PRR19, GIGYF2, PPP1R26, BBS9, KCNK13, ATOSB, MAPKAPK2, RALY, PPFIA1, FAM89A, TLNRD1, UCK2, PRELID1, CTU2, LIFR, ZNF513, NOP2, BAK1, BICDL1,
HSD17B10, HDGF, PPP2R2A, DCTPP1, KLC3, SPRING1, LIMD2, GOLGA8A, KLHL5, LMNTD2, NOP16, RNF2, CSK, KCNC3, KBTBD2, EVI5L, UBE2S, IRS4, PPP1R14B, CHMP1A, FGFR3, CCDC86, OAZ1, CD164L2, RITA1,
SOD1, EFS, LONRF1, CCT2, GUK1, TXLNA, ZBTB7A, BATF3, GJA3, TMUB1, L3MBTL1, UBL3, JPT1, STAG3, MAPK6, APEX2, TUBB2B, GOLGA2, SH3BGRL3, TECR, TSEN54, NLRP14, SLC2A4, TAGLN2, YIF1B,
CDCA3, ABRACL, MGAT4B, POU2F3, CUL3, PWWP2B, ARHGDIA, APIP, NRSN2, PTRH2, FBRS, SLC25A22, PGM3, ALYREF, CCDC85B, PTBP1, B4GALNT3, DEPTOR, B4GALT2, LMNB2, EFHD2, BSG, EFNA3, DECR2, PPARD,
CHL1, NDUFAF3, MRPL33, HERC5, ARF3, DACT3, GNB1L, S100A11, KMT5C, VASP, C8orf58, SLC39A3, ALDOC, OSBPL9, R3HDM4, RCE1, GPC5, CANT1, FSCN1, STRN4, PRR7, BOP1, ERF, DHX35, PGAM5,
CORO7, EIF3B, FOXK2, RHOG, SH3GL1, ARPC4, SNRPF, MEX3D, IRF1, SHB, RAP2B, MADD, RRBP1, TMEM158, CAMKK1, FAM107B, RELB, PHKB, ALDH6A1, NECTIN2, SLC39A1, IRAK1, RTL10, MYDGF, TSPAN17,
MATCAP1, PPM1N, AMACR, NEXN, MRPL14, HNRNPM, CDC34, CDHR1, EXD3, RALGDS, HOMER3, USP5, RAB43, GAR1, PTPN12, MORF4L2, MRPL52, DDX54, STX4, SCAMP4, GGN, H2AX, MAP1S, CDR2L, LYPLA1,
FAM110A, C9orf78, LIF, SLC5A3, LMCD1, VMAC, TUBB3, GOLGA8G, ADM2, NCLN, FASTKD4, PNP, MLEC, ANAPC13, ARMC5, ZFAND5, PGAP6, PPAN, SLC25A10, RCC2, ANKRD9, PSMD13, TNFAIP1, HBM, ASB6,
RIC8A, RNF44, HNRNPAB, IER5, RMC1, TWSG1, PLD6, CDKN2D, MFSD12, SLC19A3, OSBPL1A, MINDY1, ASAP3, CYBA, TLR5, SPINDOC, FGF22, MAGI3, SDF2L1, TMEM121, AMPD2, FBXO32, CARS2, LMNB1, ADAT3,
TMEM217, ATP13A2, CNNM2, OTUB1, DUSP14, PPP6R1, RNF19B, TRAF3, FZR1, UFL1, CCM2, CLUH, RUBCNL, MCRS1, CHCHD6, ATG2A, RNASET2, B4GALT3, LRIF1, RRP1, ZNRF4, GM2A, SLC4A2, MRPS6, CTXN1,
STK40, SUCO, ERO1B, MAZ, HACL2, SELENOS, ZSWIM4, EEPD1, IMPDH1, PRUNE1, DALRD3, UACA, AEN, DOT1L, ZHX3, RUVBL2, RAB11FIP4, U2AF2, BCR, HIRA, CFL1, POLD1, MIGA2, CBARP, DBT,
EPHA2, TTC4, STUB1, GOLGA8R, DDIT4, TYMP, MTX3, RAB17, MUTYH, THOC6, SIPA1, LYAR, HDAC3, TRABD, NTMT1, EIF5A, ZFAND2B, PHF23, NPLOC4, FHAD1, ACOT9, RBM11, SC5D, KBTBD3, CLP1,
PUSL1, CIAO2B, GFOD2, ZNF25, POR, LYPLA2, PLIN5, OTUD6A, RANBP1, NDUFA11, DRAP1, LRRC32, SF3B5, ZC3H6, KCNK10, RNF126, PLPP2, SMARCA4, LZTS3, SHC2, PIP4P1, DENND6A, NIPSNAP2, JTB, PLAUR,
ACTN2, SCO2, PCGF5, NECTIN1, EPOP, INPP5A, FBXL19, REV1, BBLN, MBD2, NOL6, STXBP2, CDC42EP1, SMOX, RANBP10, NSUN6, FOSL1, MYD88, ADAP1, SPPL2B, B3GAT3, CYBC1, RRP9, GATAD2A, ZFPM1,
RAB41, ZBTB49, PI4K2A, ZMYND11, TUSC2, GOLGA8O, KIF15, CLIC1, WIZ, NPM3, IER5L, ZMYND19, GOLGA8H, C1D, CHD4, POLR1C, TRIM11, CNDP2, TRAF7, TOMM34, GLIS2, CARHSP1, CSNK1G2, ZNF214, SLC16A3,
HS3ST3A1, LIPT2, SWI5, CRISPLD2, PITPNM1, PCNX3, MED16, ATG101, TMEM132A, ADAM8, DOHH, BCL3, HSD17B8, TICAM1, TRIB3, DNAJB1, PPP4C, RWDD2A, LRFN3, RELL2, PTPRS, TNK2, ZNF787, YDJC, CEP170B,
RAB35, SMIM10L2A, DKC1, IPO4, FOXC2, NANS, KIDINS220, TRADD, ARPC5L, SEMA7A, PISD, TOR4A, PHF13, NELFE, TUBB4B, DCAF6, RNH1, FLOT1, ZFYVE27, SPATA2L, GYS1, PRMT1, ODAD1, EFNB1, C11orf91,
CES2, E2F4, TMEM120A, ZNF500, SYNGR2, SLC50A1, RAP1GAP, FUT5, TSNAXIP1, SURF2, LRRC73, ELP2, GPR153, ESRRA, FAM222A, ABHD17A, CDK16, RAB15, TPPP, BLOC1S4, LANCL1, ADGRE1, MAP2K3, CYP27B1, TPRN,
NUTF2, CPEB4, TMC6, GOLGA8M, WDR90, ASMTL, LTBR, RIN1, TRIP10, TEDC1, ANTXR2, TNFRSF12A, ATG4B, DCBLD2, CTU1, HIC2, NOP56, ASAH1, PAFAH1B3, TMEM250, PTPRN2, MCCC2, PGBD2, SNAPC2, POLR1G,
LDOC1, MINDY3, FAM174C, FKBP11, ZYX, GOLGA8N, RGS19, HNRNPF, TDRP, SHISA5, KANSL1L, RTN4R, S100A16, DIABLO, MICALL1, PIK3R1, PRRC2A, RPS6KA4, TOE1, ITFG1, TGFB1, HEY2, DENR, MTA2, NOXA1,
FNDC4, ELF4, NFKBIE, SLC52A2, NUDT8, SLC35C1, LY6E, STK10, ABHD4, VGLL4, ZMYND15, NFKBIB, CHRFAM7A, METTL1, SLC39A6, GRK6, ACTG1, PRDM1, CREB3L1, FJX1, TOP1MT, TAPBP, PTPA
